mRNA splice site recognition
Canis lupus familiaris, Gene Ontology annotations

Selection of a splice site by components of the assembling spliceosome.

Identifier: GO:0006376
Parent terms: is a protein-RNA complex assembly; part of spliceosomal complex assembly
Child terms with annotated genes: mRNA 3'-splice site recognition (2); mRNA 5'-splice site recognition (4)
Aspect: biological process
Evidence codes: IBA biological aspect of ancestor; IEA electronic annotation

Genes annotated directly (1):
- KHDC4 (KH domain containing 4, pre-mRNA splicing factor): involved in, IBA; IEA

Genes annotated directly: involved in, IEA (8):
LUC7L2, LUC7L, PUF60, HSF4, SETX, LUC7L3, SRSF6, SRSF10

Genes annotated directly: involved in, IBA (5):
CELF1, CELF3, CELF4, CELF5, CELF6

Further genes annotated to more specific terms (6):
SLU7, SFSWAP, LOC119864316, PRPF39, SNRPC, ISY1
